Structure: cuticular ala
Species: Caenorhabditis elegans
Database: Alliance of Genome Resources curated wild-type expression
Description: Small linear ridges running along the lateral lines of the cuticle, lengthwise along the body; these thickenings lie in register with the seam cells which likely produce them and are present in the cuticle of the L1, dauer and adult stages, but not in other larval stages. The alae are suspected to provide better traction when the animal generates a bodywave. Since the animal usually lies on its side, the alae are in perfect position to catch against the substrate.
Identifier: WBbt:0007832
Parent terms: is a extracellular component; part of cuticle

Genes expressed here (7):
- tes-1 (uncharacterized protein): (larva Ce, expression assay) PMID:36384139
- noah-1 (uncharacterized protein): (Nematoda Life Stage, expression assay) PMID:37129010
- ptr-4 (SSD domain-containing protein): (L4 larva Ce, expression assay) PMID:34740248
- bli-6 (Nematode cuticle collagen N-terminal domain-containing protein): (Nematoda Life Stage, expression assay) PMID:37980413
- daf-6 (SSD domain-containing protein): (Nematoda Life Stage, in situ reporter) PMID:19339602
- bli-2 (Nematode cuticle collagen N-terminal domain-containing protein): (Nematoda Life Stage, expression assay) PMID:37980413
- dac-1 (Dachshund homolog dac-1): (Nematoda Life Stage, in situ reporter) PMID:15620651
